Organism: Saccharomyces cerevisiae S288C
Source: Alliance of Genome Resources disease annotations
Evidence codes: IEA electronic annotation

Associated genes (1):
- BOR1 (Bor1p): implicated via orthology, IEA based on SLC4A11 (Hsa)

Disease: corneal dystrophy-perceptive deafness syndrome
A syndrome characterized by congenital corneal endothelial dystrophy and progressive, postlingual sensorineural hearing loss that has material basis in homozygous or compound heterozygous mutation in the SLC4A11 gene on chromosome 20p13.
Identifier: DOID:0111620
Synonyms: CDPD; CDPD1; congenital corneal dystrophy, progressive sensorineural deafness; Corneal Dystrophy and Perceptive Deafness; corneal dystrophy and sensorineural deafness; corneal dystrophy with progressive deafness
Parent terms: is a autosomal recessive disease; is a sensorineural hearing loss; is a syndrome; is a corneal dystrophy
